Organism: Homo sapiens
Source: miEAA, NPInter mature

microRNAs (19):
hsa-miR-1305, hsa-miR-138-2-3p, hsa-miR-149-3p, hsa-miR-1914-3p, hsa-miR-205-3p, hsa-miR-218-1-3p, hsa-miR-3184-5p, hsa-miR-324-3p, hsa-miR-335-3p, hsa-miR-373-3p, hsa-miR-409-3p, hsa-miR-423-3p, hsa-miR-4311, hsa-miR-485-3p, hsa-miR-512-3p, hsa-miR-532-3p, hsa-miR-548d-3p, hsa-miR-548x-3p, hsa-miR-618

microRNA set: NFIX
